Organism: Homo sapiens
Source: miEAA, NPInter mature

microRNAs (1):
- hsa-miR-106a-3p

microRNA set: RP11-566K11.1
